Organism: Rattus norvegicus
Source: miEAA, GO Annotations mature

microRNAs (1):
rno-miR-181c-5p

microRNA set: negative regulation of interleukin-1 alpha production (GO:0032690)
